# TFAP2C (transcription factor AP-2 gamma) (part 5 of 5)

Organism: Homo sapiens
Source: TFLink, small- and large-scale evidence

Targets, continued:
MPHOSPH10, MAP6D1, GPATCH8, SPATA24, B3GALT5, C19orf67, TMEM102, TP63, ADGRE5, MKNK1, CLDN7, PIGX, RABL3, OTUD3, BAG4, ITGB4, WNT5B, ZNF141, CRBN, ZNF445, ITGB7, C2CD2, SLC10A6, ZDHHC19, CCDC93,
BMAL1, ICMT, ADAR, ABAT, METTL18, DDHD1, TIMMDC1, MTG1, RBFA, BMP8A, SETD1A, OTOS, SPATA31G1, TCEA2, UBE2O, PHRF1, CYB561D1, TRAPPC2B, NOSIP, SDCBP2, RNF146, NIF3L1, DIP2B, PPY, SHROOM2,
VPS33B, DPP3, NCSTN, DNAAF11, SASS6, SNRNP200, VANGL2, IFT22, ASDURF, CALB1, CEP126, HK2, CEP170, MYLK, SC5D, ALG8, CNR1, DNAJC15, TCF4, LPCAT1, PTPRCAP, CAPN5, SRP14, KXD1, NDUFB11,
INSM2, NETO2, SNX30, MBD1, HECA, ANAPC1, VPS26C, BSG, FAM110A, PHTF1, RBP4, LDAH, RANBP17, CHRNA6, GATAD1, ODAD1, SNAI2, BMPR2, RSPRY1, PIK3R3, PSMG2, RELCH, BTG4, GRAMD4, EPM2AIP1,
PABPC1L, PTPRH, LRRC7, KIF5C, RPL34, ZNF33B, TRAF3, GXYLT2, CTSE, SYPL1, RANBP6, ZNF706, DHX40, TMEM145, TAB3, RGS10, TENT5B, ERGIC3, SPINK4, METTL6, ZFTA, FAM3B, ETNK2, NELFCD, CLMP,
ATP6V0D1, LKAAEAR1, FAM47E, BRPF3, COPS2, GPSM1, DNAJC13, LCOR, TMEM232, GNAL, TFAP2C, EVA1A, PRMT8, OR13G1, PRORP, ZMYND10, NOC4L, HEPACAM, MTCH1, NIPAL1, CNIH1, ACER1, LVRN, AKR1B1, PAQR8,
MARCHF10, IMPA1, KPTN, ZNF586, SHANK3, ABCD4, ROBO3, UNC13D, TAP2, PMM1, GTPBP3, OAF, CHMP2A, APC2, FLNC, ZBTB7A, MYL5, UBN1, PPIB, GLRB, TMEM126A, NALF1, ACER3, S100B, INTS14,
C8A, ATG16L1, ALOX12B, MED28, CHPT1, VKORC1L1, OPRD1, ZNF367, TRAV30, MRPL40, MLST8, TCN2, RNF180, RTN4IP1, SQOR, CHCHD5, CEP70, SLC6A4, NR4A3, NUMBL, ALDH18A1, MYL12A, KIF26A, RASAL1, INHBA,
GRIN2C, ATRAID, KCNH5, EIF4A2, C10orf120, NME2, PSCA, PHKG1, TMC1, ITPRIPL1, ATG5, MYO1D, NLN, NIPSNAP2, CSNK1G3, TMEM106C, LRMDA, CCS, FLOT1, PI3, SDR42E1, AJM1, C1QL4, TCP1, DHX29,
ITPRIP, MKLN1, KLHL7, FTCD, GPR87, LCLAT1, ATP11B, TARBP1, TSPAN32, RIF1, RPP21, DCXR, COQ2, AP3S1, COG1, TMEM250, RBM26, GPR137B, NUTF2, CPVL, PPM1N, PRPF39, GSDME, E2F3, PRR3,
ARL6, URB2, RPL26, AP1AR, ARLN, KLHL2, TMEM35B, ATP5PF, TLE2, C17orf67, ODAD2, BAIAP2L1, SLC24A1, PTMS, NPB, PLA2G4D, LRRC37B, TRPV6, GPR83, PDCL, S100A1, GSPT2, RNF10, LRRC8C, CALM3,
PHACTR3, WFDC3, EIF4E3, YME1L1, SNRPD2, CD81, ART5, VHL, RAVER1, PIP5K1C, MRTFA, SLC12A8, MT-ND6, LPXN, OOSP3, DPP7, NKAPD1, NPAS3, CPSF7, CHSY3, RNF38, SHROOM3, ERV3-1, PDGFA, HMGA2,
FAM227B, SERPINH1, ZNF302, CTSF, TMEM140, PRRG4, ATP6AP1L, STAB1, EIF2AK1, NPHP1, CLK1, DNTTIP2, SPPL2B, CWF19L1, EIF3K, FEZF2, CIMIP1, RASGEF1B, SLC35D1, ZNF788P, RPS27, SV2B, TLN2, LPAR5, SYNGAP1,
GPX3, PSMB9, PDHB, SERINC3, MGAT1, FAM76B, DLGAP3, MYOM2, LAMP2, SNTG2, CCDC73, TM9SF1, EIF2AK4, CHML, LEPR, PABPC4, ELMO3, TRIP6, ASB7, FAM25A, CSTB, PCCB, KRAS, FXYD4, ZNF189,
NSDHL, THAP12, TRIM32, TMEM129, NIN, RAD21, RNF8, C4BPB, MTHFR, MAP3K6, PAIP2, NOAZFP, RNF128, CCR10, ZNF117, FIGNL1, ZMYM4, RASGRF1, SAAL1, ANAPC13, ACTR10, MYC, TBC1D25, NDUFS3, IFT27,
CHMP4B, OCIAD2, ADSS2, TBC1D2, CTCFL, HES2, AMZ2, KDR, SETBP1, WDR47, HSF2, MVB12A, PARK7, IKZF2, TPRG1L, TYSND1, LOC645967, CCT2, POLR1C, WNT4, HSPB6, FAM24B, TMEM70, SNURF, MCM7,
MTFP1, TWNK, SMG7, ENOPH1, AASDH, STAG1, VPS16, MUC5B, MRPL14, CNGB1, COX6A1, ATOH8, IPO8, TTLL12, PBK, RTP5, ATP13A5, XAGE5, SDR39U1, CELSR1, ZC3H7A, TEX19, SLC16A10, PCDH10, OTX1,
MAFA, TMEM229B, BTBD1, PRDM7, ARMC7, LAMA4, BRD9, MEDAG, ARL3, RND2, IGFBP5, PPCS, RNLS, SLC10A2, CXXC4, TMEM26, GABRB2, PTPN22, UQCR10, DYRK4, EMILIN2, TKFC, ZNF250, RAVER2, CCNJ,
BRMS1, WDR3, TNIP1, BKGD, CCDC170, AAMDC, RIPOR3, SUV39H1, IL1RN, SLC34A1, NUSAP1, ZNF814, CYP7B1, ROBO1, HOXD10, GOLGA3, LENEP, C1orf21, CREBL2, METTL13, RUFY3, GRID1, PIWIL4, FADS3, CACNG1,
SMG8, UNC13A, B4GALT3, HAS3, MKRN2, SPRY2, HYLS1, DLEC1, DAG1, ABRAXAS1, GPR108, C2orf92, TAF13, ATP2B3, OXTR, PSMD11, IL22RA2, PRPF6, ANKRD36C, TEAD1, SPAG16, KLHL3, TRIM29, FAM168A, EVA1C,
HSPBAP1, TPSB2, POC1B-GALNT4, GRB2, SLC7A7, COQ3, TTF1, ZNF704, LRSAM1, DKK2, TCTA, TNNT2, FRY, UBR7, TSPAN1, ARPC1A, MAGI3, UPF1, RNF139, KRT4, MBTPS2, DISP3, PLEKHG3, RAB24, CDC6,
FBXO11, PHLDB1, GINS3, PDCD11, CASP9, C10orf71, EWSR1, DCST2, SERF2, ACTL6A, NFE2, WSB2, TMEM63C, SLC25A21, C22orf31, TSPAN10, P3R3URF-PIK3R3, TAF4B, PAPLN, RAB3IL1, TBC1D9B, CDC123, VAMP5, NOS1, SHOC1,
BTD, FMO4, TTLL8, ZNF443, NOTCH1, ST14, ZNF34, GBA1, APBB3, SIGLEC6, SLCO1C1, SMG1, TICAM2, FHOD1, PSMG3, VWA5B1, TMEM120A, GLB1L, INSL6, KMT2D, AKTIP, XIAP, SQLE, CYP4V2, CACNA2D4,
SEMA4B, SPG21, EEPD1, CRB2, CCDC28B, ZNHIT2, MCTP2, CREB3L4, HEG1, EOLA1, S100A14, HSD17B12, ASB2, KCNK9, ITGA6, PYGO1, TBCD, LIMD2, HBM, ADGRF5, WWC2, UBE2Q1, MATR3, SCN3B, CMPK2,
FANCA, TMPO, BCOR, FKBP14, PARVA, EZR, ABLIM3, LRRC57, RBM34, RGS9BP, EFCC1, SLC11A2, PILRA, ZNF671, SBK1, PNPLA7, LACTB2, RPL5, SNRPF, CBR1, ESYT3, LCN8, PCDH15, KRI1, TEDC1,
MAN1A1, RETN, RUFY2, STAC, UQCRH, PDCD6IP, NKX6-2, ABCE1, G0S2, CXCL16, COL20A1, ITPR3, RBM20, CFAP92, AASDHPPT, APOBEC3F, PHTF2, ECH1, MRNIP, CLEC2L, NEU2, SMPD2, RARG, RBM27, GPR173,
POM121, ADAMTSL2, ZNF764, C1QTNF6, KRT79, SH3D19, THBS1, UBAC2, MCCC1, POLR2C, REEP6, CACNG2, SLC35E4, CX3CL1, UBC, SLC71A3P, SLC2A10, SCGB2A1, MMP28, VEPH1, ADAT3, AGO4, CREB3L2, ZCRB1, SEC24A,
PRRG2, MFSD1, TADA3, UPF2, MAP3K7CL, BANP, DCLRE1A, INCA1, HDGFL3, DNAI2, ZEB2, UTP3, ITPKB, LDB1, H2BC15, RNF115, MEI1, ZC2HC1C, C11orf97, ARHGEF9, DOK1, ARID1A, WASHC2A, RGS19, MAPKAPK5,
MRPL53, SNAPC3, PTPRQ, LCN2, CNTN4, LAMTOR3, CASTOR3P, ULBP3, SOX11, EYA1, TRAJ31, IDI1, PRPF8, RAD51AP2, CADPS2, H2AZ2, NT5C3A, ZMYM5, PRR5-ARHGAP8, SLC37A2, PRKAG2, OLFML2B, ATP8B2, SH3BGRL, GLMP,
AIFM2, TONSL, GAREM1, PKD2L2, DCST1, TPGS1, CACNB2, PAK5, NKX3-2, SUPT16H, CFAP96, MARS2, C16orf86, MKRN2OS, CAMK2B, DGAT1, FBLN7, OR51D1, RCBTB1, N4BP2L2, SOX3, SNRPC, SP100, CALHM1, POLR2E,
PDXDC1, LUC7L2, GYG2, EXT2, SDHC, HEATR5A, GPX1, RAB39A, CAT, FOXN4, FAM237A, HACD1, WASF2, OR6C70, DORIP1, PPP1R10, ITM2B, ZNF365, CCDC160, FANCL, TMEM44, PCCA, PIH1D2, GABRA6, SPRED3,
RADIL, MEPE, LSM1, PPP1R1B, SOX30, CDK14, KCNAB1, RRAGD, OAZ2, NFAM1, MED29, NSUN2, WDR35, PRRT4, GPR62, GPC1, ZNF776, NME5, FAM135B, ZNF710, REX1BD, ANK3, AZU1, MYOM1, EPPK1,
EIF4A3, ISY1, TLX1, ABCD2, SEMA4F, B4GALT5, PIP4P1, WDR45B, MARK4, SMCO2, SGCA, STMN3, PNMA3, FAM76A, GATB, HECW1, ZC3H4, PURG, DNMT3B, AQP1, STX4, RGS6, CPED1, ETS1, GLB1L3,
MAST1, GLO1, LYPD6, DPYSL5, FAM53C, ARF3, TRIP4, LRRC40, APPL2, ZNF658, CCDC117, CHCT1, UCN2, GNAQ, PCSK5, LENG8, FAM32A, PHAF1, FAM177B, CCDC150, EXOC3L1, BATF2, TRGJP, KIF1C, SANBR,
DCDC2C, GNRH2, TNNI1, IFT88, KCNG4, KREMEN2, FAM120AOS, VANGL1, HNRNPL, ZNF655, TCIM, DPP6, SDHAF2, LYPD3, ZFP90, PIM1, MYRIP, SALL3, PYGB, BRICD5, MRPL17, BTBD8, HMGN3, TNFRSF13C, KDM4D,
NRBP1, PHGDH, NME7, HRH1, IHH, PPP5D1P, SDE2, TP53BP1, MFHAS1, PM20D2, SELENOW, SLC35A2, TMEM169, SPTLC3, UBE2L5, NOXO1, JPH3, CCDC85A, AGXT, ATAD3C, RAF1, MC1R, E2F1, ENKD1, NHS,
ZNF33A, ARHGAP17, APLP1, DBH, ZNF280D, DDX10, ETS2, CLDN24, TYMS, SSPOP, ZNF544, BCL2L14, COQ6, GPI, PEX13, CBX8, IBTK, STAT4, CACNG6, TMEM237, NDUFA5, EFCAB14, CHST7, PMM2, DYNLT2B,
SMIM20, CDC42EP1, METRN, FAM8A1, DIMT1, TM9SF2, WDR4, SEC24B, COL1A2, TECTB, FIG4, METAP1D, ELL, TMEM53, SLC27A5, SETDB1, SLC12A4, FIGN, LDHC, IGLV1-36, GPANK1, CHRNA1, SMIM10L1, TOGARAM2, FDXR,
LRFN5, RASL10B, RIPOR2, ARF4, CLDN10, TMEM50A, SURF4, GTF3A, ATG10, IRF9, PIERCE1, MAP3K7, DRC7, SLC25A25, P2RX5, TTC39A, CERCAM, PKHD1L1, PPP6R2, EXOSC8, ARMC1, DDAH1, B4GALNT2, LAMC3, RPL36,
UBE2F, C18orf32, PARPBP, BMP8B, SLC29A3, TEN1, NPAS4, SERPINA5, TNFAIP2, NKAIN2, SCAF1, AKAP19, PRMT3, FABP3, SH3RF2, ZMYM1, S1PR3, MIMS1, SBSPON, SPART, NMRK1, SLC44A2, KATNAL1, XPO1, SPESP1,
DNAJA4, SHANK1, PPP2R3A, PLEK2, ETV4, TBC1D12, POU3F1, TCOF1, SDCCAG8, SAP30, VGF, EFL1, CCNB1IP1, ELF3, ZNF835, SLN, RPL7A, CORO1C, ANXA2, GAL, XRN2, MBTPS1, ZNF692, NEO1, WDSUB1,
MPPED2, FA2H, RBM5, PGLS, HSD11B2, MTX2, NTSR2, RHBDL2, MAP4K4, SLC52A3, RYR3, GPC2, HOXB1, MAFG, TRABD2B, METTL15, APOL3, KGD4, FAM111A, PSTK, C5orf22, SDHAF4, PHF1, AFG1L, INO80B-WBP1,
UBE2F-SCLY, PADI1, KLHL29, ENO3, FAM120A2P, LDB3, KIF5B, DUSP28, BUD13, SOHLH2, ABITRAM, SLC8B1, B3GNT4, IRS2, PLEKHA6, ZNF862, GEMIN8, C22orf15, HOXD9, POLR2D, INKA1, HLA-F, ADAMTS4, DUSP7, MED16,
ATP5IF1, FGD5, NAT8, ZSCAN31, SNX10, GRK6, PRPF18, SOCS4, DPY30, SETDB2, SNX22, MUC5AC, ABTB3, EIF4E, KCNN1, NAPG, CABYR, LARS2, IGSF1, ANXA11, GLUL, MRPL48, PIGP, OCIAD1, UBTF,
IGHD5-12, CCN1, TMEM98, KDM1B, CCSER1, BBS5, UQCR11, ERAP2, MBNL3, GCHFR, LRCH1, SERPINB5, CYP27A1, ZDHHC2, ARHGAP4, STT3B, SHISA7, DYRK1B, LYPD6B, ARHGAP28, BICD1, KIF1B, DUT, N4BP3, BSX,
DTNBP1, COXFA4, ADGRG6, ZNF619, RNF126, GLI2, DKC1, TMEM130, EGFLAM, LZTS3, FAM110C, NBR1, FZR1, RCVRN, CLN3, RLIM, PLXNA3, AP2A1, MT1H, SGSM1, RAB28, TFEB, RPGRIP1L, AMPD1, TBCK,
HRCT1, KATNAL2, RNF39, NELL2, GARIN2, MLXIP, PRAG1, CLIC1, RANBP3, FGFR1OP2, CRCP, FXR2, MEIKIN, CYTH1, SYT9, RBBP7, MEF2B, MCOLN1, CES1, PSMA1, B3GNT3, MXI1, CNTD1, CPD, ZNF512,
RWDD2A, BIRC5, CNOT3, PCDH19, RBSN, EI24, SRFBP1, TTC29, IRGQ, PDE1C, BMERB1, RPS6KA3, AGTR1, SPDYC, ATP5MC2, TSEN2, SIRT6, MANSC4, BRD10, MPND, ZNF225, PHKB, HLA-DMA, GSPT1, CCDC39,
ICE2, NRXN2, DEPP1, CCSAP, SLC35E3, ASIC1, STARD3NL, ACO2, PRP4K, PIGK, VAMP7, YIPF5, BAZ1A, IMMP2L, TBC1D20, KATNIP, GTF2H5, GBGT1, RAPGEFL1, KCNIP4, RCE1, NLRP3, CD109, ZC3H11A, KCNH8,
SKIC8, PPFIBP2, FOXI3, RAPGEF3, PCYT2, MMP23B, MBD2, NOL9, TIMM10, BTG2, IFT80, USP27X, PATL2, JRK, PIGN, EML1, IQCE, ANKRD11, DEPDC4, FOXD2, PLA2G6, PEBP1, ZMYM3, MGLL, TRAF7,
MTM1, ZSCAN2, ALG13, PAN2, NUDC, ZNF598, USP2, MTRR, HBEGF, LAMA3, SERTAD2, NACAD, VMA12, FGD4, ZG16B, C4orf50, KIF13B, IL12RB1, STX1B, RRAD, IGLV3-22, NCKAP5L, ST18, FBXO8, BLM,
KRTAP12-2, GRIA4, LY6E, NDUFS4, PCIF1, NDST2, RUNX2, TDRD10, CHN2, VPS4B, RTL9, CNMD, TFAP2B, SLC35B2, FXYD3, IGKV6D-41, MN1, CWC15, SIPA1L3, LDLRAD4, GSTP1, PDCD10, PRPF19, TMEM14B, TAGLN,
ANTXRL, CEMP1, BCL7A, GFER, GAL3ST4, PCDHB3, CPPED1, KCTD15, JAKMIP1, MAPKAPK3, MVD, CREB3, SP2, PNRC1, MYH10, TOMM22, STX8, TMEM52B, MSMB, FKTN, RP1, PIGO, NKD1, ACTR5, GUCA1A,
USP35, KCNK13, TMEM184A, SLC13A5, KIF21B, ANAPC11, RNF166, KCMF1, HLA-C, RXYLT1, WDR33, RTEL1, CBX1, CTNND2, IL22RA1, ZNF232, TRABD2A, UBAP1, CRACR2A, ANKRD46, IARS1, DGAT2L6, SEC14L1, CARD8, HDAC9,
MT-ND4, PPP1R3D, CSAG1, DCUN1D5, EXO5, EOGT, DAOA, TMEM63A, PPP2R5E, TNRC6B, VTN, CYP2S1, KCTD19, UNC13B, ZNF45, OIP5, RFFL, COL9A3, ZKSCAN2, GGCT, RGN, FBXO21, FAM168B, WDR13, EIPR1,
SERPING1, TINCR, TNNT3, CCNB2, KLHL33, TSTD2, MYSM1, CYP4F11, CYB5R1, DEGS1, TRIM60, IFFO2, CFAP161, SDHAF1, PLEKHB1, LUZP1, KCNA5, ZDHHC14, WDR97, RNF167, SVOP, SCML4, NKD2, MAT2B, NTAN1,
TERF1, FBXL6, TRDV3, NELFA, CALHM2, MGAT5B, IPO4, SCN4A, FAM220A, COMMD6, ENTPD6, TUBB4A, CEBPZOS, KRABD4, ENPP1, MISP3, ITGA5, SPSB4, ACAN, CORO2A, DHRSX, DRC9, SPTLC1, MYOZ3, ARPP19,
HMGB2, PSMC3, ALDH16A1, LTC4S, FAM171A2, GK5, TENM4, ATG13, SPEM2, PAXBP1, MCM3AP, TMEM143, AHNAK2, MORN5, ERCC6L, BRINP1, ESD, MTMR10, TRPC4, CCDC190, PFDN2, TRAPPC13, TRDMT1, SNAPC1, UGCG,
TASOR2, SP1, NICN1, TRIOBP, NGEF, ERCC1, ISLR2, USP24, GSDMC, ARPP21, TAOK2, ZEB1, MRPL24, H1-5, ZUP1, ERN2, ZNF18, PLD6, ZFP41, RECK, HACL2, GBF1, IFI27L2, PRAC2, ZSWIM2,
RETREG3, SCGB2A2, JADE1, CACNA1E, HOXC4, MCC, RELL2, SLC27A3, TNFRSF19, UTP15, GEMIN7, KCNQ5, CCNL2, SAMD4A, CACNA2D3, PCGF3, HDAC10, TUFM, INAVA, CELF3, RIC8A, RPS20, CAND2, ARPC4, ZNF839,
THSD7A, RNF4, AKR7A3, RALYL, DNAAF19, TTLL1, ATG3, SECISBP2, HOOK1, COL5A3, DOLK, TMEM163, KLHDC9, ZSCAN25, RAB3C, CCDC15, SEC31A, EPS15, COL14A1, ZNRF1, NCS1, MRPL55, ZBTB17, STIMATE, AHSA2P,
PLK2, AKR7A2, SERGEF, SAXO4, POM121L2, C1QTNF9, GPATCH2L, STC2, C20orf141, RNASEH1, OASL, MLLT6, COX4I1, MAGEB16, SH3GL3, MACIR, GIMAP4, ARF1, CCAR2, WHRN, ABCG8, RANGAP1, HELLS, PPP1CA, ZNF77,
C1orf53, BBS4, CNPY3, PHF20L1, COX20, C1orf52, TRPC3, ETFRF1, GMFB, PSAP, APH1B, SMYD5, PSPH, C11orf16, RHCE, LEMD3, CXorf58, SLC25A27, AAR2, PANO1, NGDN, CD163L1, CIRBP, RFC4, TOP3B,
LMO7, LRRC15, APOD, SNAPC4, NUPR2, GRIK3, SLFN12, TPPP, CDCP1, FOXF2, STRN4, CDADC1, DRC4, RPS2, WDR70, DR1, TRPM5, TRAF6, ZNF708, DTD2, LRRC23, CPNE9, STEAP1, ZCWPW2, EIF2B1,
EBF4, SNX7, CCDC120, USP14, KLHL25, ABCB10, IL10, GRPEL1, POFUT2, ICE1, ITPR1, GAL3ST3, GCC1, ACOT7, TPI1, KRT3, CYP17A1, FOXL3, BROX, DNAJB9, ACVR2B, TTC27, MGMT, HCRTR1, MMD2,
CLCC1, BAZ2B, UBE4B, MUCL1, DSC1, ASCL5, SIGMAR1, A1BG, BCAR3, ACTC1, LACTB, CCDC126, C12orf57, PGAP2, MVP, MUC19, COASY, C1orf146, FPGS, SMIM39, KIDINS220, SRSF10, HYAL3, GRAMD1C, OSBPL8,
FCGRT, SIPA1L2, FBRS, STK10, MID2, TECPR2, B3GNT2, PHF23, MED10, VSTM2L, ZNF493, MTNR1A, GPR137, ATP6V1D, ANKDD1A, CAMP, PLD1, TOR1AIP2, ANGEL2, KRT14, SAC3D1, ARL4D, TPD52L1, PALM3, ARL8A,
PARP12, SELENON, CD46, HAPLN2, SLC6A2, IRX5, LRCH3, APELA, SLC6A3, IGLV3-10, LMBR1, NMT2, FZD4, MDM2, DNAJC7, EEF1D, ARHGAP9, CCDC9, SNRNP70, SPIN3, ENG, SLC5A11, PPP1R35, COBL, ZFYVE26,
ASCC3, TARBP2, DEFB132, DDIAS, UBE2V2, SATB1, ZNF433, EPHX2, CNNM2, CLCN1, SUCLG1, ITPA, MAP3K13, RIN1, RSAD2, RHPN2, HOXB3, FBXL14, DPH3, CRYZ, IMPDH1, DNMBP, CBLC, VTI1B, PRELID2,
TLNRD1, CRTC3, ALG14, GALNT16, SLC35F2, SUFU, DPP9, ACP3, SLC44A3, THOC2, CRABP2, PLEKHO2, RABGAP1, PREP, IQCB1, SPO11, SMYD2, SCRN3, MRPL34, ACP7, LBHD1, FRRS1, PGRMC2, BRAT1, SLC14A2,
SIAH1, MTTP, SYT1, CREBZF, KDM5A, ZKSCAN4, GABBR2, NBAS, GH2, STK4, PPAT, TDP1, ZNF354C, PACS1, NFKBIZ, GLIS3, STX3, PPFIA1, SDC2, PPDPF, BET1L, MAFB, CHD5, CEP164, GRHPR,
PPM1B, ZNF57, TRMU, MAN1A2, ODAD4, POP4, BCAN, CCDC43, SEPHS2, PLD5, ZNF81, RBM18, BFAR, CXCR6, IP6K3, LITAFD, CLNS1A, MRPL3, SLC43A3, DCN, TNRC6A, DDX46, CCNT1, SLC35A1, RTP2,
GSTCD, MICALL2, HOMEZ, CCND2, CATSPERE, SH3PXD2A, PTK2B, CAMK4, EFEMP1, THBD, PTDSS1, GTF2IRD2B, KCNK5, CRTC1, MOB1A, POMGNT2, KCTD7, ARL6IP4, ATP6V0E2, PRKAB2, JUP, AURKB, PGPEP1L, MAEL, NCOA3,
SORCS1, SGCD, VWA3B, SLC23A3, COA5, NDST3, TMEM205, ITGA9, ZSWIM8, CXCR1, TBX10, CDC42, ENO4, GJA8, CD247, PXDC1, CDH5, CRISP2, MRPL19, VIPAS39, ZNF317, CPLANE2, TRIM36, PLEKHH1, IFI44L,
RUBCN, FIGNL2, QRFP, RNF11, ANO8, ULK4, SCGB1C1, CCNG1, SLC25A16, MTCH2, KIAA1586, MAP2K3, GNA11, GPR143, TBC1D16, ABCF1, AAK1, ADGRB3, HNRNPUL2-BSCL2, PRKX, PHLDA1, HMCN1, NOS3, NSD1, ALDOC,
RBM33, IGLV1-47, PCDH1, ADPGK, NIFK, LRRC8D, MTERF4, ZNF415, RHOF, PGP, H2AX, SMC2, PTGR1, WDR76, VASH1, P2RY4, CDK12, F11R, WDR5, BRCA1, ARHGEF17, KCNT1, SLC38A8, FLAD1, NDUFA7,
CHRNB1, DEPDC5, ZNF548, COQ9, ZNF707, NFYC, C11orf98, TTC3, SIRT2, MARCHF8, FAM81A, TERF2, EME2, UBL4A, DNAJC11, LIMS1, AREL1, NOTUM, HEATR4, MMP17, PRSS33, PLXNB2, FBXO47, STK32A, ILF2,
MED11, SELENOM, DOP1A, TGOLN2, CLEC16A, ZNF195, TSPOAP1, KCNA4, PTS, ARFGEF3, STRADB, MMP2, NFKBIA, PKN1, ODF2, FAM237B, KCNK10, SYTL1, PTCH2, UBXN4, PARS2, SMARCA2, GDI2, PCNA, DRAXIN,
PRKRA, NDUFAF8, CNBD2, CCDC174, NME3, DNM2, ANO9, SEZ6L, COL19A1, ADAP1, C9orf40, PPP3CB, MAP2K7, USP19, LRRC8A, KCTD12, LIN28B, TUSC2, DZANK1, MGAT3, MUS81, VMAC, TNFSF10, SLC39A4, TSPAN16,
AK8, ZNF672, GRM8, ADAMTS18, CDR2, CRACR2B, MYOZ1, ZNF577, RABL2B, DSTN, AK3, SYNE3, HAUS1, INTS7, MATN2, OTX2, NCBP3, GTF2A2, SLITRK5, CD2BP2, FNDC3A, KNOP1, GCNT3, DLGAP4, SUSD5,
ELOVL6, POLE, KCTD18, IDNK, PSMC3IP, CANT1, CDK13, ILDR2, B3GNT5, LHFPL4, INTS3, SLC15A4, SLC41A2, SLC31A1, SPATA6, BMP1, LRP10, ACOX1, TTC14, SEH1L, TANGO2, AZIN1, DND1, PCNX2, SYAP1,
DICER1, PCDH7, MT-ND4L, KLHL4, ARRB1, PSG11, ITGB3BP, H2AC14, ZNF221, WHAMM, MTMR3, TRIM2, GON4L, RPL36A, SPIRE1, HHIPL2, GDF15, RTP1, HDAC5, RPL4, AHI1, FLNA, WWOX, APPBP2, CCNYL1,
SSR3, AGPAT1, MPC1, HNRNPH1, NFATC1, TP53INP1, ARFRP1, MS4A14, PPFIA4, DESI2, TXNRD2, USP15, POLE3, TAAR8, MTMR4, APEX1, FOXC1, CST5, EXPH5, LSM10, RSPO3, TMEM45B, SPINT1, LCN6, CAMLG,
HOMER2, C8G, ALKBH4, AXIN2, GRIFIN, ACAD11, PDLIM1, TMEM39B, MAP2, SPP1, SMAD7, EPHA4, DUSP18, C19orf25, PHLDA2, RASGRP3, GPN2, CACNB4, PSMB5, GSK3B, MLX, SPATA33, ATP2C1, GABRD, KRTAP10-1,
HOXB9, ZDHHC4, RND3, BSPRY, CDCP2, CDK2AP1, TSPAN6, KCTD8, GFPT2, CPLX1, LCE6A, VTA1, KTI12, MRPL51, RBMX, MAPK1IP1L, MYBPH, CA4, AGBL2, PYURF, ING2, RBM28, COL4A1, PARD6A, SPTSSB,
PAQR9, IRF2BPL, SYTL4, CLMN, DXO, RPL8, PSMD13, FANCE, ANO10, DYNLT1, CRHR2, RIGI, CIMAP1B, TSEN34, JPT2, SSB, MAT2A, KCNAB2, DRC12, PAX9, VSX2, RNF224, KRT27, SLC2A5, ANTXR1,
PLAAT4, GCSH, FLII, NUFIP1, DRG2, RASSF2, METTL25, HESX1, FANCD2, ADCY2, ATP5F1EP2, RPS19BP1, EEIG2, P2RX6, SPC25, NXPH2, PEAK1, PTPRE, KCNE5, GHRH, PAX8, MT1G, SULF2, SEC61G, MCRS1,
CCND1, ARL6IP6, PRR5L, ZNF611, C6orf141, COL16A1, GUF1, CENPBD1P, NF2, ITFG2, SPIN4, ZNF567, IKBKB, RAB3IP, SLC25A14, GLT8D2, CREB3L3, CHRM4, NUDT21, AARS1, KLF6, TTC7A, ZNF26, MRGBP, MPZL2,
SAMD14, MIER1, PLEC, EFNA3, OTOF, GPR161, ATAD3A, TCEANC2, DES, TRIP13, SPATA18, MAP6, CAPN3, HSD17B7, COG2, OSBP, ATOSB, GGT7, SLC25A34, SCIN, ASB6, RTN3, LAD1, LRRC4C, ZNF543,
GABARAPL1, DIXDC1, FEZF1, TGFBR3L, GNAS, HMCES, JMY, TG, ASCL4, DARS2, SYTL2, ACTR3, TMEM238L, CHD8, MAMDC4, FNIP2, NTAQ1, NFKB1, ATP5MF, PUS3, HAPSTR1, MDH1, TRIP11, SLC12A7, SMYD3,
ZNF605, TMOD1, CACNA1H, DRAP1, TBC1D14, ANTKMT, CCDC102B, MAOA, CD3D, CLDN4, E2F7, TRAPPC2, ENO1, HDAC7, RNF2, MRPS28, KLK8, SCAMP5, REN, YES1, SPAAR, SFXN1, SELENOK, CMKLR2, TGFB1I1,
CXCL17, GPR55, KLHL10, FBXO41, VSTM4, PRSS21, ADAMTSL4, RSRC2, KLF10, FLRT2, PGGT1B, TUFT1, ZNF286A, IFNGR1, MYH14, TRGV10, KCTD11, CHMP1B, POLR1A, TDH, FAM187A, SLC16A5, KHSRP, CTRC, NUBPL,
MRPS24, MPC1L, BRD3OS, PFKM, RAB8A, DDX20, E2F2, C10orf67, ACVRL1, H2BC21, SIK3, TFAP2E, CMTM4, UNK, PYROXD1, PARP14, DUS2, ARPC5, PRKAA2, RABEP1, SELENOI, FDPS, ZDHHC5, PMS2, ACP6,
SEPTIN10, BDKRB1, ZNF275, ISOC1, INPP4A, ARL9, BTG3, RPS19, YRDC, CLBA1, NSUN4, GCLM, DEDD, NUP37, MEIS3, ZNF736, UBA5, FOXN1, E2F6, IDH3B, CLCA2, FANCM, SNX6, SH3BP1, CDCA5,
SRSF5, ANKS3, GDPD1, MPLKIP, BCL9L, FUNDC2, SPINK2, FAM114A1, DIO2, PKD1, UBE2R2, TWSG1, HIRA, TMEM150C, CMTM6, WRNIP1, FAM107B, HGH1, RET, L3MBTL1, HAS1, TNFAIP6, CNGA4, MUL1, MED1,
ERLEC1, MYO15A, RUSC1, ORC4, SCUBE1, PFKFB1, TMEM220, GPATCH3, LINC02908, MYO5C, PRPF31, TYW5, CYP27C1, TBC1D1, SAMTOR, SPON2, TRIM56, ZNF841, NR3C1, CCT3, CASKIN2, TMEM167A, FN3KRP, UBE2N, ACOX3,
GALNT9, DHPS, ARSL, PAXIP1, LACC1, CYP1A1, SNW1, ASPHD2, PDIA4, PLD2, ZNF606, LTAP1, GTPBP1, F2RL1, UNCX, GSKIP, GALNT7, LIN9, MRI1, SP6, SLC5A6, ZNF808, ZNF774, FRG1, NCAM2,
OTOG, SRCIN1, ADAM8, TEX26, CPN1, SLC22A11, ATP11C, GSX1, RTCB, NARS2, NFKBIE, ROR2, DUSP9, LHX1, RSPH1, KRT16, FBXO6, GNAT1, IL32, WDR12, TEX53, JUN, NBPF9, KLHL17, SLC9C1,
GPR68, PSMB3, FBXL20, SPATA1, SLC22A12, KIF25, INSRR, HAUS3, CCDC8, CDKN2A, DNAJC9, ACKR2, PPP1R9B, HOXA9, LOC400499, KRT75, FSAF1, LRRC4, SLC4A1, PPP2R3B, DIPK1C, MAX, FAM91A1, OSBPL6, PRR29,
THOC6, TPSG1, RPS6KC1, FADS2, PRDX6, ACSS2, ZNF180, SSBP4, HAO2, SHISA2, PTPMT1, TTC5, TECPR1, PKP3, COQ5, CCDC22, RFX5, PTK6, ZBED6, MRPS6, SAMD10, TRPV2, TMPRSS9, PTBP1, MACROD1,
CUTA, NIT1, B3GALT4, TADA1, ADRM1, PCTP, SNX14, WBP2, ZNF599, EDNRB, SLC35B3, FAM229B, USP31, AUH, TBK1, GVQW3, DZIP1, LRAT, TM7SF3, AGO3, AHNAK, LCORL, KLHL18, ERBB2, MAP9,
FBN2, BAMBI, CDKN2C, NUP42, TRAV18, LMO1, MIDN, HPS6, RWDD4, LIFR, MCM10, FGF9, PCMTD1, RPL30, HTR3D, CALML6, WDR7, DMRTA2, SORCS3, FBXW5, PRSS27, JPH4, CALCOCO2, ENKUR, WDR75,
PIERCE2, L3MBTL3, GLI1, ADRB2, CARD11, ACYP2, P4HA1, PADI6, RPS6KA1, PAPSS2, ZSWIM3, ZBTB4, B4GALT2, PYGL, UXT, C2orf81, SF3B5, CHST15, SRARP, SIX3, CGB2, ISOC2, TUB, MYL9, DVL1,
CCZ1B, PCBD1, RELN, CRYGN, IL31RA, CAMSAP2, SUPT6H, CENPK, WLS, HARS1, OR10H1, FBL, SLC35E2B, CASC3, ATP6V1H, EMC10, MTX3, TRADD, RNFT1, NAPA, TMEM238, NXPH4, CFAP410, CCDC171, TNRC18,
LYNX1, DLG3, ROR1, STK40, SMG6, WDR11, HEY1, UHRF2, KANK3, TXN2, SKIL, ARMH1, ATF2, PLIN3, OTUD4, BBLN, GOLGA5, YAP1, VASP, CHD3, MIOX, APIP, BATF, ZYX, MTARC2,
DUSP3, CACNA1D, TAPBPL, VASH2, PRUNE2, CIITA, ADCY1, SMC1B, SRGAP1, AIRIM, TOMM6, KRT7, POU6F1, COQ10A, DAND5, AGR2, DNAH6, VPS36, ABRAXAS2, ATAD5, ZNF596, NRROS, GDA, UBN2, PCBP3,
PSME1, LCE1F, KIF9, LBHD2, MYO1G, UBXN1, FBP2, SCOC, DHTKD1, FAM53B, ZNF687, NUDT8, SYN3, C5orf63, MID1, TBX4, SDHAF3, NLRP2, KLK6, BBIP1, MRPL22, VDAC2, MSH6, SOWAHD, SARDH,
FGFR2, SLC19A2, ALOX12, DSC2, CRAT, TBC1D31, ANKRD26, UEVLD, DENND2C, BCAS4, UROD, IL10RB, ANAPC5, SBDS, SEPTIN7, USP37, VDAC1, PCYT1B, TRA2A, LMTK3, DUSP23, NAXD, TPSD1, PFKL, INSM1,
DNER, LMF1, EIF3F, SNPH, IGF2R, ASB8, CERS2, PAK2, NR1I2, MUC1, FNTB, PSMC4, RALBP1, NAGK, GTF3C6, TSPAN31, YARS1, MARVELD1, UBE2B, MTNAP1, IQCH, CENPI, ZFP64, NUP160, MRPL12,
IGF2BP2, CERK, IL6, BRIP1, BACE2, THOC7, USH1C, TRIM45, DPT, AKR1D1, PSMD2, TEX29, MAP3K4, GFRA2, PLA2G4A, ECM1, ZNF670, DDX18, MXD4, WDR17, FAH, FBXO17, RELL1, CLINT1, PLCB1,
CEBPG, TTC7B, AP3S2, FTO, CRYM, TTC21B, CDC5L, PDF, HSPA4, PIGM, GTF3C2, AFF2, LNP1, HOMER3, WNT3, ST6GAL2, AQR, NFATC4, HOXA6, MED13L, BOLA2, RPL3, HEMK2, RHEX, IQANK1,
DIS3L2, NUP98, LAYN, MAN2B1, LPP, HK3, GOLGB1, RAB31, TMEM256, SLC19A1, RPL17, TGM6, CCRL2, TPD52, NFU1, ETV3L, KIF23, NSMAF, PLAA, BCL2L1, SGCB, MRPL38, DOT1L, MLF1, RPEL1,
FIBIN, ANKS1B, PIGL, ZNF787, NUS1, POLR2J, ORMDL2, ATOSA, SLC35D2, ZNF610, LRRC37A3, IER2, VAV1, EID2B, MAP4K3, RHBDF1, ZC3HAV1, FAM194C, PDHA1, SFT2D2, OR56A3, CBR3, DYNLT3, CELSR2, ZNF770,
ASRGL1, TMEM255B, CHD9, RAD9B, CIDEB, MYEF2, UQCC1, CA11, RPS10, SYNPO2L, SEM1, PRKCSH, OPA1, IAH1, SLC43A1, TIMM9, ANXA7, NCR3, CRNKL1, CFAP276, CHI3L1, VRTN, MT-ND5, MACROH2A2, HOXC11,
KCNF1, RGS16, ARL2BP, SCARA3, ZNF385B, FUCA1, ZPR1, POLI, SPPL2A, AGTRAP, LYSMD2, MAP4, MITD1, TMED8, PEX7, PDCL3, ATP11A, PNN, FARP1, SLC15A1, EXOSC2, MYO1C, MAPK8IP2, MANEA, TUBE1,
CDHR2, PPP1R15A, DNAJB14, C19orf81, RNF122, CARF, AFAP1L2, MTO1, NACA2, HSF1, SLC35B1, SLC25A18, COL4A4, MTFR1L, TMEM170B, PITHD1, RPL7L1, ZMAT1, MYCL, SLC44A4, ADCK5, VPS25, TMEM216, PURA, ZSCAN1,
WDR25, P4HA3, ZBED11, GFRA1, PEX19, PSKH1, NKX2-1, ZNF385C, FXN, DVL2, SOX14, COG4, ERLIN2, HERC5, PPOX, EMC1, NECAB3, LRRC17, IL20, FOS, LRFN2, KCNJ5, FLYWCH2, MYEOV, ZNF10,
FRMD4B, HTRA4, PPIE, LRR1, C3orf70, FKBP11, ARMC10, FGF17, CAGE1, RPL15, LMNA, DZIP3, TMPRSS5, FOXM1, PKNOX2, SUGP2, RBM43, ARHGAP15, GPR84, SSPN, MOGAT3, RNF182, CYP4Z1, ADO, ZFP1,
ZNF880, TEX55, TMEM132D, TMEM141, CREG2, MXRA7, STARD5, EZH2, MSANTD1, ZSCAN16, MAP4K5, PRKCG, CA13, FAM228A, OXR1, NKAP, ATG7, SHF, RANBP1, KRT18, SEMA3F, TFE3, SLC16A13, TENT4A, C14orf119,
CSF3R, PPM1J, ALYREF, ASPNAT, GSTO1, CYP39A1, MT1X, PSMB10, BDNF, LDLR, CIT, OTUB2, PRRT2, PIK3AP1, OLAH, CPNE2, EMB, C22orf23, NKX2-3, SRPX, PPP1R3F, TMIE, LHPP, TFG, UNC119,
PPM1E, ZNF575, TIPE1, COL6A2, ABRACL, SOWAHC, DENND1A, BRME1, SPATC1L, IL40, ZNF311, NAP1L6P, SLC9B1, NAB2, ZNF630, PRR4, CIAO1, C17orf75, TWIST1, CA9, TTC17, C5orf24, PSME3, BLOC1S5-TXNDC5, OGA,
BTF3, ELMO2, TFDP2, IL11, DUSP4, RPS5, DNAL1, F7, PHF8, RBM23, XRN1, TMEM161A, ZBP1, DBI, SOD2, MYO18B, NAB1, CEACAM7, RPS6, RPL10A, ZAR1, CKLF-CMTM1, CD300LD, CH25H, NPHP4,
DTD1, GNA13, NMB, WASHC3, TTLL13, GPR155, KLF14, CLSTN3, KRT17, SLC6A14, AKAP9, APLP2, TTI1, MCMBP, DHX8, SLC13A3, TIPRL, GRP, CACNG4, NBPF11, ANKRD22, KAZALD1, UNC119B, SMPD3, TGM5,
TRAF3IP3, ZNF300, TMCC2, CEP95, PLA2G4F, SHC1, NFYA, CGAS, CNTLN, SFTA2, LOC441493, ARNT, ATE1, ASH2L, GPR37, PTDSS2, EIF1B, POGK, BCL2A1, IMPDH2, C17orf58, NOX3, CSPG5, HJURP, CLPS,
TSTD3P, RAD52, PAIP2B, SRGAP3, ZNF318, ENTPD3, MIGA1, ARL11, SLAMF8
